Biofilm matrix component
Homo sapiens, Enrichr library Jensen COMPARTMENTS

Set type: proteins located in a subcellular compartment
Resource: http://compartments.jensenlab.org/

Genes (92):
- ACE (angiotensin I converting enzyme)
- AMT (aminomethyltransferase)
- ANGPTL6 (angiopoietin like 6)
- ANP32A (acidic nuclear phosphoprotein 32 family member A)
- ANP32B (acidic nuclear phosphoprotein 32 family member B)
- APCS (amyloid P component, serum)
- APOA5 (apolipoprotein A5)
- APOE (apolipoprotein E)
- ARPP21 (cAMP regulated phosphoprotein 21)
- ATAT1 (alpha tubulin acetyltransferase 1)
- B4DTY9
- BDKRB1 (bradykinin receptor B1)
- BDP1 (BDP1 general transcription factor IIIB subunit)
- BRF1 (BRF1 general transcription factor IIIB subunit)
- BRSK2 (BR serine/threonine kinase 2)
- C9 (complement C9)
- C9orf78 (chromosome 9 open reading frame 78)
- CCDC136 (coiled-coil domain containing 136)
- CETP (cholesteryl ester transfer protein)
- CFB (complement factor B)
- CPB1 (carboxypeptidase B1)
- CPB2 (carboxypeptidase B2)
- CPN1 (carboxypeptidase N subunit 1)
- CYP11B2 (cytochrome P450 family 11 subfamily B member 2)
- DNAH12 (dynein axonemal heavy chain 12)
- ERICD (E2F1-regulated inhibitor of cell death)
- F11 (coagulation factor XI)
- F13A1 (coagulation factor XIII A chain)
- F13B (coagulation factor XIII B chain)
- F2 (coagulation factor II, thrombin)
- F3 (coagulation factor III, tissue factor)
- F8 (coagulation factor VIII)
- FAP (fibroblast activation protein alpha)
- FBLN1 (fibulin 1)
- FGA (fibrinogen alpha chain)
- FGB (fibrinogen beta chain)
- FGG (fibrinogen gamma chain)
- FNBP1 (formin binding protein 1)
- GALE (UDP-galactose-4-epimerase)
- GET4 (guided entry of tail-anchored proteins factor 4)
- GLI3 (GLI family zinc finger 3)
- GRPEL1 (GrpE like 1, mitochondrial)
- GYPB (glycophorin B (MNS blood group))
- H2AB1 (H2A.B variant histone 1)
- HDX (highly divergent homeobox)
- KLK4 (kallikrein related peptidase 4)
- KLKB1 (kallikrein B1)
- KNG1 (kininogen 1)
- MLLT10 (MLLT10 histone lysine methyltransferase DOT1L cofactor)
- MTHFR (methylenetetrahydrofolate reductase)
- NAGK (N-acetylglucosamine kinase)
- NAGPA (N-acetylglucosamine-1-phosphodiester alpha-N-acetylglucosaminidase)
- NPR1 (natriuretic peptide receptor 1)
- NTMT1 (N-terminal Xaa-Pro-Lys N-methyltransferase 1)
- NUP214 (nucleoporin 214)
- NXN (nucleoredoxin)
- PAPOLG (poly(A) polymerase gamma)
- PDE6B (phosphodiesterase 6B)
- PF4 (platelet factor 4)
- PLAT (plasminogen activator, tissue type)
- PLAU (plasminogen activator, urokinase)
- PLG (plasminogen)
- PMEL (premelanosome protein)
- POLI (DNA polymerase iota)
- PROCR (protein C receptor)
- PROZ (protein Z, vitamin K dependent plasma glycoprotein)
- RIT1 (Ras like without CAAX 1)
- SAA1 (serum amyloid A1)
- SACK1H (scaffolding CK1 anchoring protein H)
- SERPINC1 (serpin family C member 1)
- SERPINE1 (serpin family E member 1)
- SERPINF2 (serpin family F member 2)
- SET (SET nuclear proto-oncogene)
- SH3BP5 (SH3 domain binding protein 5)
- SHMT2 (serine hydroxymethyltransferase 2)
- SLC6A19 (solute carrier family 6 member 19)
- SNAR-F (small NF90 (ILF3) associated RNA F)
- ST3GAL4 (ST3 beta-galactoside alpha-2,3-sialyltransferase 4)
- ST8SIA2 (ST8 alpha-N-acetyl-neuraminide alpha-2,8-sialyltransferase 2)
- STX1A (syntaxin 1A)
- STX2 (syntaxin 2)
- SUMF2 (sulfatase modifying factor 2)
- TAF1C (TATA-box binding protein associated factor, RNA polymerase I subunit C)
- TBP (TATA-box binding protein)
- THBD (thrombomodulin)
- TLR1 (toll like receptor 1)
- TLR2 (toll like receptor 2)
- TLX3 (T cell leukemia homeobox 3)
- TOB1 (transducer of ERBB2, 1)
- TRIM35 (tripartite motif containing 35)
- USP20 (ubiquitin specific peptidase 20)
- ZMYM2 (zinc finger MYM-type containing 2)
